Organism: Xenopus laevis
Source: Gene Ontology annotations
Aspect: biological process
Evidence codes: ISS sequence or structural similarity

Genes annotated directly (1):
- lhx1.L (LIM homeobox 1 L homeolog): acts upstream of or within, ISS

GO term: nephric duct morphogenesis
The process in which the anatomical structures of the nephric duct are generated and organized. A nephric duct is a tube that drains a primitive kidney.
Identifier: GO:0072178
Parent terms: is a epithelial tube morphogenesis; part of nephric duct development
